# TBX3 (T-box transcription factor 3)

Organism: Homo sapiens
Source: ChEA3 tissue library, osteoblast
Content: genes co-expressed with the factor in samples of this tissue

Co-expressed genes (299):
CTD-2545G14.7, LYPD3, AC018738.2, PSG9, TERT, TBX5, PCDH8, RPL3P2, HOXD12, ISL1, OLFM4, TBX4, GLRXP3, PSG10P, RP11-461G12.2, SNX19P2, SALL1, ATP5F1EP2, COL7A1, EIF4BP2, ACKR4, FOXF1, SERPINH1P1, RSPO4, CTD-2410N18.5,
STK24P1, F10, RP11-169K16.8, CPXM2, TBX2, CHRM2, TCIM, RPL39P5, CTA-351J1.1, SSTR1, ZNF536, HOXC11, CNN2P1, HLA-H, MEIS1, RP11-134F2.7, GATA2, RP11-46D6.4, SOCS1, PHF5AP1, EEF1A1P10, RP11-78F17.3, PSG11, GOT2P3, OAF,
FOXF2, DMRT2, PRKG2, PSG4, TRHDE, RPS15P5, TWIST2, SNRPEP2, HNRNPA1P69, MAGEC2, HSP90AA6P, RP11-831H9.11, DNAJA1P2, RP11-805F19.4, SUCLA2P1, HOXC13, HOXD13, PSG7, GPX1P2, ZDHHC23, FAM167A, RPL36A-HNRNPH2, ACVRL1, TNFSF13B, SFRP1,
LINC02572, CH17-478G19.2, RP3-509I19.1, RP11-815N9.2, MAB21L1, CCDC71L, PRLR, PSG3, EEF1A1P1, FYB1, UNC93B2, PGM5P4, EIF2S2P4, S1PR3, DKK1, MRPS36P1, BATF2, CIDEB, ATP6V0CP3, RPSAP53, SHOX, CAMK2N1, IL17RA, MGAT1, SHC3,
IRX1, GRIN2D, ADCY3, ISL2, CFAP126, RP11-1035H13.3, MTCO1P2, LLFOS-48D6.2, EEF1A1P36, MSMP, CSF3, RP13-88F20.1, CLIC6, ECE1, RPL26P3, IL4I1, SIM1, CEBPB, SIRPAP1, HPSE2, MASP1, DAB1, ANO4, XXBAC-BPG246D15.9, CNNM1,
ALDH1A1, RAB3D, HELZ2, ARID3A, RP1-4G17.5, EEF1A1P4, RAD51L3-RFFL, AC016739.2, AKR1B1P7, SERINC2, PSG6, TFAP2A, GPR153, IRF2BPL, OGFR, WNT2, IRAK3, GJD3, RP11-64K7.1, SOD3, NAMPTP1, NACA3P, AC009065.1, PCDH8P1, AC002310.13,
PGM5, STRA6, ZC3H4, TNIP2, GRTP1, PSG8, CH17-385C13.2, TOR4A, CDC42EP4, TNFAIP2, IRX2-DT, CTD-2576F9.1, SYPL2, CYP19A1, PITX1, LGALS9, CLEC11A, ZNF703, CDC20P1, SHOX2, PLEKHA6, LGMNP1, RGL3, RP11-158N24.1, RP11-564A8.4,
AL021546.6, HLA-C, RPSAP63, APBB1IP, OR1A2, RCC2P5, AC069368.3, ZNF710, CHKB-CPT1B, TLNRD1, CIMAP1B, PIM3, ADM, CTD-2140B24.4, GPR150, NYNRIN, PDZK1IP1, TMED10P2, GLDN, C1QTNF1, CPSF1, SLC16A5, RIPOR3, OTULINL, ZNF519P3,
HIC1, ANKRD19P, NPM1P40, RP11-655B23.1, TNFSF12, AGTRAP, NOP56P1, EPHB6, RP11-107F6.4, NRBF2P1, CLDN7, TRIP6, RP11-983G14.3, C3, RP11-174O3.1, TYMP, TRNP1, DDIT4L, SNCAIP, FAM86GP, CLDN23, TAPBP, JAK3, FBLN2, SHROOM3,
HCG4P11, PISD, HOMER3, AC114755.3, EEF1GP1, OSBPL5, PRR5, ADAM33, TMA16P1, GYG1P3, ATXN7L2, RP11-274E7.2, ALDH3B1, RPL3P3, BRINP2, GRAMD1A, OSR2, AC234582.2, NDN, EDNRB, UNC93B1, RPL19P20, SLC39A8, NYAP1, RPS8P10,
HOXC12, ADH1B, ECEL1P2, RP11-79P5.10, CRABP1, S1PR2, CTD-2073O6.1, RP11-170M17.2, SOD2, CD79B, TLE1, RPS16P8, DLL4, HOXD10, SLC10A6, AC002069.5, GRK5, RPL3P7, RAB4B-EGLN2, CYP7B1, PARP4P2, LDB1, RPS3AP39, YBX1P6, EEF1A1P17,
TDRD10, POR, TPT1P9, SLC26A6, FAM162B, APOD, SLC22A4, RASL11A, RP11-325O24.5, RP4-595K12.1, MYLKP1, SECTM1, UPF1, UCN2, RPL32P34, XPC, CTC-260F20.3, PRIMA1, CP, TTTY25P, F7, UNC93B5, MT1X, SINHCAFP3
